GO term: aspartate metabolic process
Species: Homo sapiens
Database: Gene Ontology annotations
Description: The chemical reactions and pathways involving aspartate, the anion derived from aspartic acid, 2-aminobutanedioic acid.
Identifier: GO:0006531
Synonyms: aspartate metabolism
Parent terms: is a amino acid metabolic process; is a dicarboxylic acid metabolic process
Child terms with annotated genes: L-aspartate biosynthetic process (3); L-aspartate catabolic process (5)
Aspect: biological process
Evidence codes: IBA biological aspect of ancestor; IEA electronic annotation; ISS sequence or structural similarity

Genes annotated directly (5):
- BLOC1S6 (biogenesis of lysosomal organelles complex 1 subunit 6): involved in, IEA
- GOT1 (glutamic-oxaloacetic transaminase 1): involved in, ISS
- ASPA (aspartoacylase): involved in, IEA
- DDO (D-aspartate oxidase): involved in, IBA
- GOT2 (glutamic-oxaloacetic transaminase 2): involved in, ISS

Further genes annotated to more specific terms (3):
ADSS2 ASS1 GOT1L1
